Ganglioside GT2 (d18:1/16:0)
Homo sapiens, Harmonizome dataset HMDB Metabolites of Enzymes

Link: http://www.hmdb.ca/metabolites/HMDB12039
Set type: metabolite
Association: protein-metabolite associations by manual literature curation
Measurement: association by literature curation

Genes (39):
B3GALT5, B3GNT5, CD1A, CD1B, CD1C, CD1D, CD1E, CPTP, GBA2, GBGT1, GLTP, GLTPD2, GM2A, GPAA1, LBP, NPC2, PIGA, PIGB, PIGC, PIGF, PIGG, PIGH, PIGK, PIGL, PIGM,
PIGN, PIGO, PIGP, PIGQ, PIGS, PIGT, PIGU, PIGV, PIGW, PIGX, PIGY, PIGZ, PLEKHA8, PLEKHA8P1
